Relations of Homo sapiens SLC25A30 in curated interaction databases, through Pathway Commons

SLC25A30 interacts with AIFM1 (BioGRID) [PMID 33961781]; BSG (BioGRID) [PMID 26186194]; BTN2A1 (IntAct/BioGRID) [PMID 26186194, 28514442, 33961781]; C4BPB (BioGRID) [PMID 26186194]; CACNG6 (BioGRID) [PMID 33961781]; CD1A (BioGRID) [PMID 33961781]; CD3D (BioGRID) [PMID 33961781]; CD79A (IntAct/BioGRID) [PMID 28514442, 33961781]; CD79B (IntAct/BioGRID) [PMID 28514442, 33961781]; CD80 (BioGRID) [PMID 33961781]; CDK7 (BioGRID) [PMID 36042349]; CLEC4C (BioGRID) [PMID 33961781]; DNAJA2 (BioGRID) [PMID 33961781]; DNAJB11 (IntAct/BioGRID) [PMID 26186194, 28514442, 33961781]; DUSP21 (BioGRID) [PMID 27432908]; FCGR3A (BioGRID) [PMID 33961781]; GLMP (BioGRID) [PMID 33961781]; HLA-DRA (BioGRID) [PMID 33961781]; LRP1 (IntAct/BioGRID) [PMID 28514442, 33961781]; LRRC25 (BioGRID) [PMID 33961781]; LYZL6 (BioGRID) [PMID 33961781]; MAGEA8 (BioGRID) [PMID 33961781]; MGARP (BioGRID) [PMID 33961781]; MICB (BioGRID) [PMID 33961781]; NAXD (IntAct/BioGRID) [PMID 28514442, 33961781].
SLC25A30 interacts with OPRL1 (BioGRID) [PMID 33961781]; OSTM1 (BioGRID) [PMID 33961781]; PRSS8 (BioGRID) [PMID 33961781]; RAMP2 (BioGRID) [PMID 33961781]; SCGB2A2 (BioGRID) [PMID 33961781]; SDF4 (IntAct/BioGRID) [PMID 26186194, 28514442, 33961781]; SLC22A15 (BioGRID) [PMID 33961781]; SLC22A16 (IntAct/BioGRID) [PMID 28514442, 33961781]; SLC37A3 (IntAct/BioGRID) [PMID 28514442, 33961781]; SV2A (BioGRID) [PMID 33961781]; TOR1AIP2 (IntAct/BioGRID) [PMID 28514442, 33961781]; TPP1 (BioGRID) [PMID 33961781]; TRAK1 (BioGRID) [PMID 33961781]; VSIG4 (BioGRID) [PMID 33961781]; WFIKKN1 (BioGRID) [PMID 33961781].